Organism: Homo sapiens
Source: miEAA, miRTarBase mature

microRNAs (1):
hsa-miR-155-5p

microRNA set: DET1
